auditory neuropathy and optic atrophy
Xenopus laevis, Alliance of Genome Resources disease annotations

A multiple mitochondrial dysfunctions syndrome characterized by bilateral auditory neuropathy and optic atrophy that has material basis in homozygous or compound heterozygous mutation in the FDXR gene on chromosome 17q25.

Identifier: DOID:0070735
Synonyms: ANOA; AUDITORY NEUROPATHY-OPTIC ATROPHY SYNDROME; FDXR-related condition; MMDS9A; multiple mitochondrial dysfunctions syndrome 9A
Parent terms: is a autosomal recessive disease; is a multiple mitochondrial dysfunctions syndrome; is a vestibulocochlear nerve disease; is a Auditory Neuropathy; is a Hereditary Optic Atrophies
Evidence codes: IEA electronic annotation

Associated genes (2):
- fdxr.S (ferredoxin reductase S homeolog): implicated via orthology, IEA based on FDXR (Hsa)
- fdxr.L (ferredoxin reductase L homeolog): implicated via orthology, IEA based on FDXR (Hsa)
